Organism: Homo sapiens
Source: Harmonizome dataset DISEASES Text-mining Gene-Disease Association Evidence Scores 2025
Set type: disease
Association: gene-disease associations from automated text-mining of biomedical literature
Measurement: association by text-mining

Genes (196):
GNAS, PTH, STX16, GHRH, PTHLH, PLPPR3, PRKAR1A, PDE4D, PLPPR4, PTH1R, MC4R, SLC20A2, PDE3A, PLAGL1, MYORG, CASR, SNRPN, WDR20, MEST, ZFP57, GRB10, NLRP5, SIM1, GCM2, POMC,
ZDBF2, SLC34A3, TRH, FGF23, KHDC3L, PRKACA, PRKACG, MAGEL2, PRKACB, DLK1, CYP27B1, IYD, IGF2, ZNF445, NLRP2, PCSK1, SHOX, TSHR, NPEPL1, FOXE1, HDAC4, ACVR1, PEG3, OOEP, GNA11,
ALMS1, MKRN3, ZNF597, GALNT3, NLRP7, IGF1, LEP, AIRE, DYNC1I2, NDN, NAP1L5, DUOXA2, HOXD13, PRL, SNU13, BGLAP, TRPS1, BBS10, FRMD6, GTPBP4, GCG, PRMT7, ALB, NPAP1, PDGFB,
RUNX2, SLC34A1, INS, XPR1, L3MBTL1, TG, FARP2, UBE3A, FAM50B, LEPR, GHRHR, CDKN1C, KCNQ1, ZAR1, PHEX, DUOX2, RTL1, SH2B1, SP7, SVOPL, LHX4, PADI6, BBS5, CYP24A1, IHH,
STK25, SLC26A4, BBS1, PAX8, BBS7, GNAQ, TPO, HDLBP, GPR35, NKX2-1, ASB18, KL, DIRAS3, HESX1, ZNF396, MC3R, BBS2, PHF6, PROP1, CTCF, GNAZ, DMP1, UROD, GNRH1, AGAP1,
BBS12, FMR1, ATP10A, IGF2R, PTH2R, TLE6, TGM1, FGD1, CHML, TRPV5, PDS5B, MRAP2, GH1, PDGFRB, BBS4, GCSAML, NNAT, AGRP, DRC11, GAREM1, MEN1, ALPL, NKX2-5, ESX1, FTO,
FGFR3, BMP4, SOST, POU1F1, GNA12, TWIST2, RTN1, MAP2K5-DT, TNFSF11, REN, TMEM18, PRKAR2B, SLC34A2, GHRL, GNAO1, NAA11, TSHB, CREB1, CYP2R1, ENPP1, EMP1, SNURF, ZNF331, TUB, LHCGR,
PARD6G, VPS13B, NR0B1, DNMT3L, FSHR, SIM2, AP2S1, PRKAR1B, ZNF202, SOX9, TUBB1, GET1, CSH2, CYP27A1, OGA, BDNF, PLAG1, SECISBP2, NDUFA10, FPGT-TNNI3K, PRDM11

Gene list: Pseudohypoparathyroidism
OMIM mapping confirmed by DO. [SN]. (Human Disease Ontology, DOID_4184)
